colon signet ring adenocarcinoma
Caenorhabditis elegans, Alliance of Genome Resources disease annotations

Identifier: DOID:3033
Synonyms: colonic signet ring adenocarcinoma
Parent terms: is a colon adenocarcinoma; is a signet ring cell adenocarcinoma
Evidence codes: IEA electronic annotation

Associated genes (1):
- rnt-1 (Runt-related transcription factor rnt-1): marker via orthology, IEA based on RUNX1 (Hsa)
